# Takayasu Arteritis

Organism: Homo sapiens
Source: Enrichr library DisGeNET
Set type: genes associated with a disease
Resource: https://www.disgenet.org

Genes (37):
LILRB3, NOS2, IL6, AIC, HLA-DOA, HLA-DRB1, IL17F, IL12B, MMP9, WG, NOD2, FCGR2A, MTHFR, PRF1, ITGB3, HLA-A, ACE, TNFSF9, VCAM1, MICA, TRD, F5, PTPN22, MMP3, IL23A,
SELP, MLX, TNF, RPS9, FCGR3A, PF4, MPO, HLA-B, MMP2, TRG, RBM45, ITGA2B
